Phenotype: oxygen metabolic process
Species: Danio rerio
Database: ZFIN single-gene phenotypes, by affected structure or process
Description: The chemical reactions and pathways involving diatomic oxygen (O2).
Identifier: GO:0072592
Synonyms: diatomic oxygen metabolic process; oxygen metabolism
Parent terms: is a metabolic process
Aspect: biological process

Genes whose perturbation gives this phenotype (5):
- lepr (leptin receptor): (decreased rate) WT + MO1-lepr ZDB-PUB-130722-6
- ndufb7 (NADH:ubiquinone oxidoreductase subunit B7): (decreased process quality) rw0130aTg + MO1-ndufb7 ZDB-PUB-250303-21
- cpt1b (carnitine palmitoyltransferase 1B (muscle)): (process quality) cpt1b<ecn2/ecn2> ZDB-PUB-200729-8
- klf9 (KLF transcription factor 9): (decreased process quality) klf9<mdi6Tg/mdi6Tg> (AB) ZDB-PUB-211026-11
- lepa (leptin a): (decreased rate) WT + MO2-lepa ZDB-PUB-130722-6
